type 2 angiotensin receptor binding
Canis lupus familiaris, Gene Ontology annotations

Binding to a type 2 angiotensin receptor.

Identifier: GO:0031703
Synonyms: AT2 receptor binding
Parent terms: is a angiotensin receptor binding
Aspect: molecular function
Evidence codes: IEA electronic annotation

Genes annotated directly (1):
- AGT (angiotensinogen): enables, IEA
